Phenotype: Pseudoepiphysis of the 1st metacarpal
Species: Homo sapiens
Database: Human Phenotype Ontology gene annotations
Description: The epiphysis of the first metacarpal is localized at the proximal end of the metacarpal bone although an accessory epiphysis may be located at the distal end of the metacarpal.
Identifier: HP:0010022
Parent terms: is a Metacarpal pseudoepiphysis; is a Abnormality of the epiphysis of the 1st metacarpal; is a Pseudoepiphyses of the proximal phalanges of the hand

Genes with this phenotype in their diseases (1):
- NPR3 (natriuretic peptide receptor 3): Boudin-Mortier syndrome (OMIM:619543, 4/4)
